endoplasmic reticulum (GO:0005783)
Mus musculus, miEAA, GO Annotations indirect mature

microRNAs (505):
mmu-miR-1968-5p, mmu-miR-1897-5p, mmu-miR-34a-3p, mmu-miR-1900, mmu-miR-221-3p, mmu-miR-3059-5p, mmu-miR-362-5p, mmu-miR-411-5p, mmu-miR-3064-5p, mmu-miR-212-3p, mmu-miR-107-3p, mmu-miR-146a-3p, mmu-miR-135b-5p, mmu-miR-101a-3p, mmu-miR-1912-5p, mmu-miR-3094-5p, mmu-miR-3113-5p, mmu-miR-1264-3p, mmu-miR-1192, mmu-miR-466b-5p, mmu-miR-582-5p, mmu-miR-421-3p, mmu-miR-340-3p, mmu-miR-5119, mmu-miR-145a-5p,
mmu-miR-15a-5p, mmu-miR-224-5p, mmu-miR-127-5p, mmu-miR-883a-5p, mmu-miR-143-3p, mmu-miR-2136, mmu-miR-215-5p, mmu-miR-708-5p, mmu-miR-1912-3p, mmu-miR-467g, mmu-miR-872-5p, mmu-miR-103-3p, mmu-miR-741-3p, mmu-miR-1948-3p, mmu-miR-3106-5p, mmu-miR-3066-5p, mmu-miR-541-5p, mmu-miR-470-5p, mmu-miR-1902, mmu-miR-669o-5p, mmu-miR-325-3p, mmu-miR-495-3p, mmu-miR-5099, mmu-miR-375-3p, mmu-miR-3086-3p,
mmu-miR-3110-5p, mmu-miR-193b-3p, mmu-miR-3102-3p, mmu-miR-511-3p, mmu-miR-190b-5p, mmu-miR-709, mmu-miR-135a-5p, mmu-miR-3058-5p, mmu-miR-190a-5p, mmu-miR-377-3p, mmu-miR-326-3p, mmu-miR-1927, mmu-miR-466k, mmu-miR-205-5p, mmu-miR-503-5p, mmu-miR-486b-5p, mmu-let-7a-5p, mmu-miR-490-5p, mmu-miR-684, mmu-miR-3074-1-3p, mmu-miR-133a-3p, mmu-miR-125a-3p, mmu-miR-686, mmu-miR-494-3p, mmu-miR-539-3p,
mmu-miR-449b, mmu-miR-760-5p, mmu-miR-704, mmu-miR-1194, mmu-miR-466c-3p, mmu-miR-509-5p, mmu-miR-883b-3p, mmu-miR-301b-3p, mmu-miR-292a-5p, mmu-miR-670-5p, mmu-miR-5098, mmu-miR-3471, mmu-miR-380-3p, mmu-miR-3100-5p, mmu-miR-717, mmu-miR-297c-5p, mmu-miR-3074-5p, mmu-miR-216b-5p, mmu-miR-3105-3p, mmu-miR-683, mmu-miR-3086-5p, mmu-miR-409-5p, mmu-miR-324-5p, mmu-miR-465a-5p, mmu-miR-96-5p,
mmu-miR-202-5p, mmu-miR-1954, mmu-miR-691, mmu-miR-3084-3p, mmu-miR-491-5p, mmu-miR-30e-5p, mmu-miR-7001-3p, mmu-miR-125b-5p, mmu-miR-1941-3p, mmu-miR-34b-5p, mmu-miR-466h-3p, mmu-miR-3108-5p, mmu-miR-3097-3p, mmu-miR-3082-5p, mmu-miR-297a-5p, mmu-miR-339-5p, mmu-miR-25-3p, mmu-miR-669e-5p, mmu-miR-374c-5p, mmu-miR-465c-3p, mmu-miR-451a, mmu-miR-592-5p, mmu-miR-466f-5p, mmu-miR-692, mmu-miR-1907,
mmu-miR-1969, mmu-miR-3057-3p, mmu-miR-15b-5p, mmu-miR-654-3p, mmu-miR-466m-3p, mmu-miR-3072-3p, mmu-miR-1193-3p, mmu-miR-3100-3p, mmu-miR-1971, mmu-miR-323-5p, mmu-miR-3077-3p, mmu-miR-122-5p, mmu-miR-675-3p, mmu-miR-132-3p, mmu-miR-33-5p, mmu-miR-186-5p, mmu-miR-181d-5p, mmu-miR-431-5p, mmu-miR-127-3p, mmu-miR-669o-3p, mmu-miR-5125, mmu-miR-1946a, mmu-miR-34c-5p, mmu-miR-3095-3p, mmu-miR-30b-5p,
mmu-miR-698-3p, mmu-miR-3968, mmu-miR-125a-5p, mmu-miR-378a-3p, mmu-miR-873a-5p, mmu-miR-1188-5p, mmu-miR-665-3p, mmu-miR-27a-3p, mmu-miR-1983, mmu-miR-710, mmu-miR-106b-5p, mmu-miR-26b-5p, mmu-miR-1953, mmu-miR-3057-5p, mmu-miR-743a-3p, mmu-miR-297b-5p, mmu-miR-1933-3p, mmu-miR-34b-3p, mmu-miR-1942, mmu-miR-23a-3p, mmu-miR-539-5p, mmu-miR-3087-3p, mmu-miR-1955-5p, mmu-miR-465c-5p, mmu-miR-434-3p,
mmu-miR-19b-3p, mmu-miR-876-5p, mmu-miR-5127, mmu-miR-7013-3p, mmu-miR-574-5p, mmu-miR-3073a-3p, mmu-miR-1981-5p, mmu-miR-342-3p, mmu-miR-770-5p, mmu-miR-217-5p, mmu-miR-188-5p, mmu-miR-3102-5p, mmu-miR-743b-3p, mmu-miR-1187, mmu-miR-3966, mmu-miR-449a-5p, mmu-miR-3474, mmu-miR-871-5p, mmu-miR-29c-3p, mmu-miR-361-5p, mmu-miR-669g, mmu-miR-5124a, mmu-miR-1960, mmu-miR-466g, mmu-miR-448-3p,
mmu-miR-335-3p, mmu-miR-669d-5p, mmu-miR-210-3p, mmu-miR-181b-5p, mmu-miR-181a-5p, mmu-miR-1b-5p, mmu-miR-669m-3p, mmu-miR-26a-5p, mmu-miR-3065-5p, mmu-miR-675-5p, mmu-miR-141-3p, mmu-miR-5126, mmu-miR-188-3p, mmu-miR-466i-3p, mmu-miR-30d-5p, mmu-miR-411-3p, mmu-miR-1a-3p, mmu-miR-296-5p, mmu-miR-668-3p, mmu-miR-7234-5p, mmu-miR-466e-3p, mmu-miR-133b-3p, mmu-miR-291b-5p, mmu-miR-674-5p, mmu-miR-338-3p,
mmu-miR-142a-3p, mmu-miR-345-3p, mmu-miR-5113, mmu-miR-322-5p, mmu-miR-465b-5p, mmu-miR-1947-5p, mmu-miR-211-5p, mmu-miR-466d-5p, mmu-miR-201-5p, mmu-miR-302b-3p, mmu-miR-875-3p, mmu-miR-3069-3p, mmu-miR-466l-5p, mmu-miR-3473b, mmu-miR-295-3p, mmu-miR-455-3p, mmu-miR-302d-3p, mmu-miR-421-5p, mmu-miR-466f-3p, mmu-miR-146a-5p, mmu-miR-330-5p, mmu-miR-223-3p, mmu-miR-124-5p, mmu-miR-455-5p, mmu-miR-3103-3p,
mmu-miR-1843a-5p, mmu-miR-546, mmu-miR-369-3p, mmu-miR-344e-3p, mmu-miR-329-5p, mmu-miR-3475-3p, mmu-miR-493-3p, mmu-miR-3078-5p, mmu-miR-466q, mmu-miR-7214-5p, mmu-miR-802-5p, mmu-miR-758-3p, mmu-miR-1198-5p, mmu-miR-3093-3p, mmu-miR-3572-3p, mmu-miR-1199-5p, mmu-miR-466i-5p, mmu-miR-483-5p, mmu-miR-28a-5p, mmu-miR-203-3p, mmu-miR-9-5p, mmu-miR-412-3p, mmu-miR-505-3p, mmu-miR-496a-3p, mmu-miR-10b-5p,
mmu-miR-1298-5p, mmu-miR-146b-5p, mmu-miR-3062-5p, mmu-miR-17-5p, mmu-miR-3089-5p, mmu-miR-129-1-3p, mmu-miR-3090-3p, mmu-let-7b-5p, mmu-miR-181c-5p, mmu-miR-3961, mmu-miR-761, mmu-miR-3069-5p, mmu-miR-687, mmu-miR-7a-5p, mmu-miR-24-3p, mmu-miR-590-3p, mmu-miR-672-5p, mmu-miR-329-3p, mmu-miR-669k-3p, mmu-miR-343, mmu-miR-466c-5p, mmu-miR-433-3p, mmu-miR-204-5p, mmu-miR-466o-3p, mmu-miR-290a-5p,
mmu-miR-681, mmu-miR-7b-5p, mmu-miR-759, mmu-let-7f-5p, mmu-miR-880-3p, mmu-miR-673-5p, mmu-miR-206-3p, mmu-miR-331-3p, mmu-miR-294-3p, mmu-miR-302c-3p, mmu-miR-291a-5p, mmu-miR-3470b, mmu-miR-344d-3p, mmu-miR-504-5p, mmu-miR-694, mmu-miR-466n-5p, mmu-miR-210-5p, mmu-miR-29b-3p, mmu-miR-381-3p, mmu-miR-105, mmu-miR-706, mmu-miR-1943-5p, mmu-miR-532-3p, mmu-miR-881-3p, mmu-miR-344f-5p,
mmu-miR-882, mmu-miR-6908-3p, mmu-miR-5110, mmu-miR-467a-5p, mmu-miR-5133, mmu-miR-3104-3p, mmu-miR-219a-5p, mmu-miR-182-3p, mmu-miR-466p-3p, mmu-miR-703, mmu-miR-184-3p, mmu-miR-669a-3-3p, mmu-miR-599, mmu-let-7d-5p, mmu-miR-542-3p, mmu-miR-883a-3p, mmu-miR-155-5p, mmu-miR-450b-3p, mmu-miR-150-5p, mmu-miR-669b-5p, mmu-miR-129-2-3p, mmu-miR-3971, mmu-miR-666-3p, mmu-miR-1929-5p, mmu-miR-1306-5p,
mmu-miR-1903, mmu-miR-203-5p, mmu-miR-1894-5p, mmu-miR-544-3p, mmu-miR-465a-3p, mmu-miR-883b-5p, mmu-miR-669c-5p, mmu-miR-200b-3p, mmu-miR-363-5p, mmu-miR-673-3p, mmu-miR-696, mmu-miR-129-5p, mmu-miR-669a-3p, mmu-miR-16-5p, mmu-miR-466h-5p, mmu-miR-376c-3p, mmu-miR-323-3p, mmu-miR-93-5p, mmu-miR-22-3p, mmu-miR-486a-5p, mmu-miR-384-3p, mmu-miR-126a-5p, mmu-miR-222-3p, mmu-miR-1249-3p, mmu-miR-501-5p,
mmu-miR-335-5p, mmu-miR-664-3p, mmu-miR-760-3p, mmu-miR-466a-3p, mmu-miR-182-5p, mmu-miR-466l-3p, mmu-miR-450b-5p, mmu-miR-410-3p, mmu-miR-409-3p, mmu-miR-1958, mmu-miR-7a-1-3p, mmu-miR-3473d, mmu-miR-1896, mmu-miR-465b-3p, mmu-miR-124-3p, mmu-miR-324-3p, mmu-miR-3569-3p, mmu-miR-30a-5p, mmu-miR-5114, mmu-miR-5123, mmu-miR-328-3p, mmu-miR-467f, mmu-miR-449c-5p, mmu-miR-466n-3p, mmu-miR-212-5p,
mmu-miR-488-3p, mmu-miR-149-5p, mmu-miR-378b, mmu-miR-669m-5p, mmu-miR-1195, mmu-miR-340-5p, mmu-miR-194-5p, mmu-miR-466p-5p, mmu-miR-497a-5p, mmu-miR-362-3p, mmu-miR-466a-5p, mmu-miR-291a-3p, mmu-miR-1905, mmu-miR-3071-5p, mmu-miR-3473c, mmu-miR-350-3p, mmu-miR-298-5p, mmu-miR-425-5p, mmu-miR-509-3p, mmu-miR-1970, mmu-miR-5135, mmu-miR-3110-3p, mmu-miR-1928, mmu-miR-200a-3p, mmu-miR-466m-5p,
mmu-miR-216a-5p, mmu-miR-125b-2-3p, mmu-miR-34a-5p, mmu-let-7i-5p, mmu-miR-98-5p, mmu-miR-677-5p, mmu-miR-29a-3p, mmu-miR-764-5p, mmu-miR-3098-3p, mmu-let-7g-5p, mmu-miR-499-3p, mmu-miR-20b-5p, mmu-miR-742-3p, mmu-miR-384-5p, mmu-miR-20a-5p, mmu-miR-466d-3p, mmu-miR-1961, mmu-miR-3075-5p, mmu-let-7c-5p, mmu-miR-136-5p, mmu-miR-5120, mmu-miR-669h-3p, mmu-miR-669n, mmu-miR-3067-5p, mmu-miR-5101,
mmu-miR-7a-2-3p, mmu-miR-214-3p, mmu-miR-804, mmu-miR-374b-5p, mmu-miR-3073a-5p, mmu-miR-453, mmu-miR-21a-5p, mmu-miR-712-5p, mmu-miR-3473a, mmu-miR-10a-5p, mmu-miR-667-3p, mmu-miR-466j, mmu-miR-875-5p, mmu-let-7e-5p, mmu-miR-19a-3p, mmu-miR-153-3p, mmu-miR-302a-3p, mmu-miR-669c-3p, mmu-miR-3083-5p, mmu-miR-30c-5p, mmu-miR-466e-5p, mmu-miR-3085-3p, mmu-miR-484, mmu-miR-3470a, mmu-miR-185-5p,
mmu-miR-1906, mmu-miR-346-5p, mmu-miR-139-5p, mmu-miR-466f, mmu-miR-466o-5p, mmu-miR-1967, mmu-miR-199a-5p, mmu-miR-1892, mmu-miR-23b-3p, mmu-miR-543-3p, mmu-miR-297b-3p, mmu-miR-370-3p, mmu-miR-1904, mmu-miR-429-3p, mmu-miR-669f-3p, mmu-miR-128-3p, mmu-miR-193a-3p, mmu-miR-351-5p, mmu-miR-27b-3p, mmu-miR-466b-3p, mmu-miR-877-5p, mmu-miR-1894-3p, mmu-miR-106a-5p, mmu-miR-3105-5p, mmu-miR-142a-5p,
mmu-miR-5129-5p, mmu-miR-195a-5p, mmu-miR-3064-3p, mmu-miR-452-3p, mmu-miR-140-5p
